Organism: Canis lupus familiaris
Source: Gene Ontology annotations
Aspect: cellular component
Evidence codes: IBA biological aspect of ancestor; IEA electronic annotation

Genes annotated directly (1):
- ITGA10: part of, IBA; IEA

GO term: integrin alpha10-beta1 complex
An integrin complex that comprises one alpha10 subunit and one beta1 subunit.
Identifier: GO:0034680
Synonyms: alpha10-beta1 integrin complex
Parent terms: is a integrin complex
